# anterior commissure morphogenesis

Organism: Mus musculus
Source: Gene Ontology annotations
Aspect: biological process
Evidence codes: IMP mutant phenotype

Generation of a long process of a CNS neuron, that carries efferent (outgoing) action potentials from the cell body in one half of the cerebral cortex towards target cells in the contralateral half. This axonal process is a member of those that make up the anterior commissure, a small midline fiber tract that lies at the anterior end of the corpus callosum.

Genes annotated directly (8):
- Plxna4 (plexin A4): acts upstream of or within, IMP PMID:15814794
- Bhlhe22 (basic helix-loop-helix family, member e22): acts upstream of or within, IMP PMID:22284184
- Nfib (nuclear factor I/B): involved in, IMP PMID:19961580
- Fbxo45 (F-box protein 45): acts upstream of or within, IMP PMID:19398581
- Wdr47 (WD repeat domain 47): acts upstream of or within, IMP PMID:29078390
- Nr2e1 (nuclear receptor subfamily 2, group E, member 1): acts upstream of or within, IMP PMID:11997145
- Tsku (tsukushi, small leucine rich proteoglycan): acts upstream of or within, IMP PMID:21055390 | involved in, IMP PMID:23206892
- Draxin (dorsal inhibitory axon guidance protein): involved in, IMP PMID:23206892

Identifier: GO:0021960
Parent terms: is a central nervous system projection neuron axonogenesis; part of telencephalon development
